Disease: steatocystoma multiplex
Species: Rattus norvegicus
Database: Alliance of Genome Resources disease annotations
Description: A sebaceous gland disease characterized by the presence of multiple benign sebaceous cysts that has material basis in heterozygous mutation in the KRT17 gene on chromosome 17q21.2.
Identifier: DOID:0111556
Synonyms: multiple sebaceous cyst; multiple sebaceous cysts
Parent terms: is a pachyonychia congenita; is a sebaceous gland disease
Evidence codes: IEA electronic annotation

Associated genes (1):
- Krt17 (keratin 17): implicated via orthology, IEA based on KRT17 (Hsa)
